Organism: Dictyostelium discoideum
Source: Gene Ontology annotations
Aspect: biological process
Evidence codes: IBA biological aspect of ancestor

Genes annotated directly (1):
- aif (apoptosis inducing factor): involved in, IBA

GO term: protein import into the intermembrane space via the disulfide relay system
The import of small cysteine-containing proteins from the cytosol across the outer mitochondrial membrane via the TOM complex driven by oxidative folding.
Identifier: GO:0160203
Synonyms: MIA pathway; mitochondrial disulfide relay system; mitochondrial intermembrane space assembly pathway
Parent terms: is a protein import into mitochondrial intermembrane space
